GDP binding
Homo sapiens, Gene Ontology annotations

Binding to GDP, guanosine 5'-diphosphate.

Identifier: GO:0019003
Parent terms: is a guanyl ribonucleotide binding; is a anion binding
Aspect: molecular function
Evidence codes: IBA biological aspect of ancestor; IDA direct assay; IEA electronic annotation; IMP mutant phenotype; ISS sequence or structural similarity; TAS traceable author statement

Genes annotated directly (54):
- RRAS (RAS related): enables, IDA PMID:16773572; IMP PMID:24705357
- RRAGC (Ras related GTP binding C): enables, IDA PMID:11073942; IMP PMID:22424946; IMP PMID:26691987; IDA PMID:31601708; 3 more
- MIEF1 (mitochondrial elongation factor 1): enables, IDA PMID:24515348
- RAB29 (RAB29, member RAS oncogene family): enables, IDA PMID:24510904; IEA
- RAB7A (RAB7A, member RAS oncogene family): enables, IDA PMID:18272684
- RAB11B (RAB11B, member RAS oncogene family): enables, IDA PMID:16545962
- RAB27B (RAB27B, member RAS oncogene family): enables, IDA PMID:20937701
- NME1 (NME/NM23 nucleoside diphosphate kinase 1): enables, IDA PMID:12972261
- RAB31 (RAB31, member RAS oncogene family): enables, IDA PMID:17189207
- RAB35 (RAB35, member RAS oncogene family): enables, IDA PMID:20937701
- RAB21 (RAB21, member RAS oncogene family): enables, IDA PMID:16034420; IDA PMID:20937701
- RAN (RAN, member RAS oncogene family): enables, IDA PMID:11336674; IMP PMID:18938132; IDA PMID:27541860
- RAB27A (RAB27A, member RAS oncogene family): enables, IDA PMID:20937701
- RAB5A (RAB5A, member RAS oncogene family): enables, IDA PMID:15378032; IDA PMID:23382462; IEA
- ARF6 (ARF GTPase 6): enables, IDA PMID:15126638; IDA PMID:32103017
- RAB14 (RAB14, member RAS oncogene family): enables, IDA PMID:16034420
- TRIM23 (tripartite motif containing 23): enables, IDA PMID:8700863
- RAB28 (RAB28, member RAS oncogene family): enables, IDA PMID:19026641; IDA PMID:20937701
- RHEB (Ras homolog, mTORC1 binding): enables, IMP PMID:15728574
- RAP2A (RAP2A, member of RAS oncogene family): enables, IMP PMID:9312017; IEA
- RAB9B (RAB9B, member RAS oncogene family): enables, IDA PMID:20937701
- SRP54 (signal recognition particle 54): enables, IDA PMID:8622769
- NME3 (NME/NM23 nucleoside diphosphate kinase 3): enables, IDA PMID:39337255
- RAB17 (RAB17, member RAS oncogene family): enables, IDA PMID:20937701
- RRAGD (Ras related GTP binding D): enables, IMP PMID:22424946; IDA PMID:32612235; IEA
- RASEF (RAS and EF-hand domain containing): enables, IMP PMID:17448446; IBA
- RAB8B (RAB8B, member RAS oncogene family): enables, IDA PMID:20937701; IEA
- RAB18 (RAB18, member RAS oncogene family): enables, IDA PMID:20937701
- RAP2C (RAP2C, member of RAS oncogene family): enables, IDA PMID:16213650; IEA
- RAB3B (RAB3B, member RAS oncogene family): enables, IDA PMID:22321395
- RAB10 (RAB10, member RAS oncogene family): enables, IDA PMID:20937701; IEA
- RAB4A (RAB4A, member RAS oncogene family): enables, IDA PMID:15907487; IDA PMID:16034420
- RAP2B (RAP2B, member of RAS oncogene family): enables, IDA PMID:16213650
- RERG (RAS like estrogen regulated growth inhibitor): enables, TAS PMID:11533059
- RALA (RAS like proto-oncogene A): enables, IDA PMID:24056301
- RAB9A (RAB9A, member RAS oncogene family): enables, IDA PMID:15263003; IDA PMID:20937701
- GNAI3 (G protein subunit alpha i3): enables, IDA PMID:19478087
- ARL3 (ARF like GTPase 3): enables, IDA PMID:18588884; IEA
- ARL8B (ARF like GTPase 8B): enables, IDA PMID:15331635; IMP PMID:16650381
- RHOT2 (ras homolog family member T2): enables, IDA PMID:27605430; IEA
- HRAS (HRas proto-oncogene, GTPase): enables, IMP PMID:8142349; IMP PMID:9230043
- NME2 (NME/NM23 nucleoside diphosphate kinase 2): enables, IMP PMID:19435876
- RAB5B (RAB5B, member RAS oncogene family): enables, IDA PMID:20937701; IEA
- DYNC1LI1 (dynein cytoplasmic 1 light intermediate chain 1): enables, IDA PMID:25272277
- RAB8A (RAB8A, member RAS oncogene family): enables, IDA PMID:20937701; IEA
- RAB22A (RAB22A, member RAS oncogene family): enables, IDA PMID:20937701
- GEM (GTP binding protein overexpressed in skeletal muscle): enables, IDA PMID:17052716; IDA PMID:17107948
- GBP1 (guanylate binding protein 1): enables, IDA PMID:10676968
- RAB5C (RAB5C, member RAS oncogene family): enables, IDA PMID:20937701; IEA
- RAB2A (RAB2A, member RAS oncogene family): enables, IDA PMID:16034420
- RAP1B (RAP1B, member of RAS oncogene family): enables, IDA PMID:18309292
- RAB12 (RAB12, member RAS oncogene family): enables, IDA PMID:20937701
- RALB (RAS like proto-oncogene B): enables, IDA PMID:24056301
- RHOT1 (ras homolog family member T1): enables, IDA PMID:27605430; IEA

Genes annotated directly: enables, IEA (5):
- RHOB (ras homolog family member B)
- UCP2 (uncoupling protein 2)
- KRAS (KRas proto-oncogene, GTPase)
- ARL2 (ARF like GTPase 2)
- UCP1 (uncoupling protein 1)

Genes annotated directly: enables, ISS (4):
DNM1 GNAI1 GNAT1 SEPTIN12
